Organism: Sus scrofa
Source: Gene Ontology annotations
Aspect: molecular function
Evidence codes: IBA biological aspect of ancestor; IEA electronic annotation

Genes annotated directly (1):
- MPND (MPN domain containing): enables, IBA

Genes annotated directly: enables, IBA; IEA (4):
- COPS5 (COP9 signalosome subunit 5)
- EIF3H (eukaryotic translation initiation factor 3 subunit H)
- EIF3F (eukaryotic translation initiation factor 3 subunit F)
- PSMD14 (proteasome 26S subunit, non-ATPase 14)

Genes annotated directly: enables, IEA (4):
- BRCC3 (BRCA1/BRCA2-containing complex subunit 3)
- STAMBPL1 (STAM binding protein like 1)
- MYSM1 (Myb like, SWIRM and MPN domains 1)
- STAMBP (STAM binding protein)

GO term: metal-dependent deubiquitinase activity
An metal-dependent isopeptidase activity that cleaves ubiquitin from a target protein to which it is conjugated.
Identifier: GO:0140492
Synonyms: metal-dependent ubiquitin-like hydrolase activity; metal-dependent ubiquitinyl-like hydrolase activity
Parent terms: is a metallopeptidase activity; is a deubiquitinase activity
